microRNA set: GO0090080 positive regulation of mapkkk cascade by fibroblast growth factor receptor signaling pathway
Species: Mus musculus
Database: miEAA, miRWalk GO mature

microRNAs (1):
mmu-miR-24-3p
